Organism: Homo sapiens
Source: Harmonizome dataset HMDB Metabolites of Enzymes
Set type: metabolite
Association: protein-metabolite associations by manual literature curation
Measurement: association by literature curation

Genes (34):
CPT1A, LPL, APOC3, PNLIPRP1, MOGAT3, LIPC, APOE, P4HB, CPT2, SLC27A1, MTTP, APOA5, PLB1, CD36, PNLIP, MOGAT1, DGAT1, LIPG, MOGAT2, DGAT2, PNLIPRP2, CETP, APOB, APOA1, LIPE,
CEL, PNPLA4, MGLL, CES1, LIPA, PNPLA3, CPT1B, APOA4, LIPF

Gene set: TG(18:2(9Z,12Z)/22:5(7Z,10Z,13Z,16Z,19Z)/22:6(4Z,7Z,10Z,13Z,16Z,19Z))
Link: http://www.hmdb.ca/metabolites/HMDB52814
